Disease: Eiken syndrome
Species: Rattus norvegicus
Database: Alliance of Genome Resources disease annotations
Description: A bone development disease characterized by severely delayed ossification primarily of the epiphyses, pelvis, hands, and feet and abnormal bone modeling of the hands and feet that has material basis in homozygous or compound heterozygous mutation in the PTHR1 gene on chromosome 3p21.31.
Identifier: DOID:0111732
Synonyms: bone modeling defect of hands and feet; Eiken skeletal dysplasia
Parent terms: is a autosomal recessive disease; is a osteochondrodysplasia; is a Congenital Foot Deformities; is a Congenital Hand Deformities
Evidence codes: IEA electronic annotation

Associated genes (1):
- Pth1r (parathyroid hormone 1 receptor): implicated via orthology, IEA based on PTH1R (Hsa)
